# sn-glycerol 1-phosphatase activity

Organism: Gallus gallus
Source: Gene Ontology annotations
Aspect: molecular function
Evidence codes: IEA electronic annotation; ISS sequence or structural similarity

Catalysis of the reaction: H2O + sn-glycerol 1-phosphate = glycerol + phosphate.

Genes annotated directly (1):
- PGP (phosphoglycolate phosphatase): enables, ISS; IEA

Identifier: GO:0000121
Parent terms: is a phosphatase activity
